# U2AF2

Organism: Homo sapiens
Source: miEAA, NPInter mature

microRNAs (44):
- hsa-miR-545-3p
- hsa-miR-29b-2-5p
- hsa-miR-324-3p
- hsa-miR-19a-3p
- hsa-miR-338-3p
- hsa-miR-628-3p
- hsa-miR-3065-3p
- hsa-miR-606
- hsa-miR-7-1-3p
- hsa-miR-185-3p
- hsa-miR-409-3p
- hsa-miR-539-5p
- hsa-miR-550a-3p
- hsa-miR-495-3p
- hsa-miR-939-5p
- hsa-miR-33a-3p
- hsa-miR-10a-3p
- hsa-miR-3184-5p
- hsa-miR-542-3p
- hsa-miR-569
- hsa-miR-4306
- hsa-miR-3144-3p
- hsa-miR-3175
- hsa-miR-7-2-3p
- hsa-miR-3125
- hsa-miR-3148
- hsa-miR-548c-3p
- hsa-miR-548p
- hsa-miR-216a-3p
- hsa-miR-27b-3p
- hsa-miR-4644
- hsa-miR-583
- hsa-miR-551b-3p
- hsa-miR-4307
- hsa-miR-615-3p
- hsa-miR-556-3p
- hsa-miR-455-3p
- hsa-miR-19b-1-5p
- hsa-miR-200c-3p
- hsa-miR-374b-3p
- hsa-miR-342-3p
- hsa-miR-29a-5p
- hsa-miR-34a-3p
- hsa-miR-423-3p
